regulation of blood vessel size (GO:0050880)
Danio rerio, FishEnrichr library GO Biological Process GeneRIF Predicted zscore

Set type: genes predicted for the term from their co-expression with genes already linked to it

Genes (71):
- plod1a (procollagen-lysine, 2-oxoglutarate 5-dioxygenase 1a)
- egf (epidermal growth factor)
- lum (lumican)
- aqp3a (aquaporin 3a)
- gata5 (GATA binding protein 5)
- calcrla (calcitonin receptor like receptor a)
- mmp2 (matrix metallopeptidase 2)
- tp53bp2a (tumor protein p53 binding protein, 2a)
- jupa (junction plakoglobin a)
- p4ha2 (procollagen-proline, 2-oxoglutarate 4-dioxygenase (proline 4-hydroxylase), alpha polypeptide 2)
- ism1 (isthmin 1)
- col1a1b (collagen, type I, alpha 1b)
- itgb1a (integrin subunit beta 1a)
- loxl3b (lysyl oxidase like 3b)
- sparc (secreted protein, acidic, cysteine-rich (osteonectin))
- boc (BOC cell adhesion associated, oncogene regulated)
- ajuba (ajuba LIM protein)
- dlx5a (distal-less homeobox 5a)
- shha (sonic hedgehog signaling molecule a)
- tgfb2 (transforming growth factor, beta 2)
- ltbp3 (latent transforming growth factor beta binding protein 3)
- col11a2 (collagen, type XI, alpha 2)
- cav1 (caveolin 1)
- tcf21 (transcription factor 21)
- clu (clusterin)
- barx1 (BARX homeobox 1)
- cd2ap (CD2 associated protein)
- ptges (prostaglandin E synthase)
- dlx3b (distal-less homeobox 3b)
- ehd1b (EH domain containing 1b)
- sdc4 (syndecan 4)
- il4r.1 (interleukin 4 receptor, tandem duplicate 1)
- ror2 (receptor tyrosine kinase-like orphan receptor 2)
- wnt16 (wingless-type MMTV integration site family, member 16)
- hapln1a (hyaluronan and proteoglycan link protein 1a)
- crabp2a (cellular retinoic acid binding protein 2, a)
- ptbp1a (polypyrimidine tract binding protein 1a)
- tbxta (T-box transcription factor Ta)
- gpc4 (glypican 4)
- shhb (sonic hedgehog signaling molecule b)
- id1 (inhibitor of DNA binding 1, HLH protein)
- spry4 (sprouty homolog 4 (Drosophila))
- wls (Wnt ligand secretion mediator)
- ybx1 (Y box binding protein 1)
- fermt2 (FERM domain containing kindlin 2)
- tgfb3 (transforming growth factor, beta 3)
- mmp14b (matrix metallopeptidase 14b (membrane-inserted))
- ackr3b (atypical chemokine receptor 3b)
- acvrl1 (activin A receptor like type 1)
- foxc1b (forkhead box C1b)
- tp63 (tumor protein p63)
- ephb4b (eph receptor B4b)
- net1 (neuroepithelial cell transforming 1)
- egr1 (early growth response 1)
- jdp2b (Jun dimerization protein 2b)
- cavin1b (caveolae associated protein 1b)
- col18a1a (collagen type XVIII alpha 1 chain a)
- sfrp1a (secreted frizzled-related protein 1a)
- creb3l2 (cAMP responsive element binding protein 3 like 2)
- dpt (dermatopontin)
- yap1 (Yes1 associated transcriptional regulator)
- sdc2 (syndecan 2)
- mmp14a (matrix metallopeptidase 14a (membrane-inserted))
- inppl1a (inositol polyphosphate phosphatase like 1a)
- rasl11b (RAS-like, family 11, member B)
- mkxa (mohawk homeobox a)
- col2a1a (collagen, type II, alpha 1a)
- krt8 (keratin 8)
- amotl2a (angiomotin like 2a)
- agr2 (anterior gradient 2)
- arf1 (ARF GTPase 1)
